Organism: Homo sapiens
Source: TISSUES (Jensen lab), knowledge channel; confidence from 1 to 5
Aspect: BrendaTissueOBO

Genes annotated directly (2):
- KRT7 (keratin 7): confidence 4, UniProtKB-RC
- FADS2 (fatty acid desaturase 2): confidence 4, UniProtKB-RC

Term: coelom
The cavity within the body of all animals higher than the coelenterates and certain primitive worms, formed by the splitting of the embryonic mesoderm into two layers. In mammals it forms the peritoneal, pleural, and pericardial cavities.
Identifier: BTO:0001707
Child terms with annotated genes: mesothelium (2)
